Organism: Homo sapiens
Source: Human Reference Atlas ASCT+B tables
Organ: allen brain
References: https://doi.org/10.64898/2025.12.15.694538

Gene markers (3):
AC110023.1, AP000829.1, SLC17A6

Cell type: VTR-HTH Glut, allen brain
Located in: brain
